# THAP2 (THAP domain containing 2)

Organism: Homo sapiens
Source: ChEA3 tissue library, muscle
Content: genes co-expressed with the factor in samples of this tissue

Co-expressed genes (300):
CFAP418, IFTAP, KBTBD3, CGRRF1, CCDC126, ACOT13, ARL14EP, RWDD1, LZIC, CRIPT, LAMTOR3, THAP1, VCF2, COMMD3, MED21, TMEM60, HIKESHI, MCEE, ZNG1B, ITGAE, TMEM126B, CDADC1, CCDC121, GTPBP8, AMZ2P1,
SDHAF3, ZNF271P, ANAPC10, ZCCHC10, AK6, RPS13, ZCRB1, ZFAND1, CCDC59, PIGP, LSM5, BPGM, GTF2H5, ATP5MK, POLR2K, SMIM30, MRPS14, FASTKD3, CMC2, RBIS, KGD4, METTL5, TPRKB, NDUFB6, CWC27,
MYNN, PTS, SELENOK, TMEM126A, SREK1IP1, MRPL50, TIMM9, MTCP1, PTRHD1, ENY2, YAE1, C1D, IER3IP1, TMEM14B, TMEM242, TRAPPC2B, DCTN6, VPS29, KRT10-AS1, DPY30, RAMAC, TRAPPC13, CDC26, RP11-193E15.4, EEF1AKMT1,
C2orf76, ASF1A, GABARAPL2, LSM3, THUMPD2, NDUFA2, PIGF, GON7, RIDA, ATRAID, RPLP1P6, DNAJC15, GGPS1, MRPL22, ZNF415, GGCT, MRPL33, MED7, SETD9, MRPS18C, DPH5, IMMP1L, THOC7, GLRX2, MRPL13,
NDUFAF4, RPL32P29, SS18L2, ATP5F1EP2, RPL34P6, RP11-247I13.3, PIERCE2, ATP5MG, DPH3, RBX1, LAMTOR5, DEMA1, MRPS33, RPS12P26, RPL21P131, NDUFAF2, PPCS, CD58, SRFBP1, CHCHD7, PPIL3, FGFR1OP2, RP11-383G10.3, RWDD3, CTD-2061E19.1,
CTD-2287O16.1, DNAJC19, RP11-25I15.1, RPF2, COMMD6, RPL21P18, AC005480.1, MED31, UBE2V2, RP11-314A20.1, ANKRD49, RP11-296O14.1, RP11-445N18.3, RP11-560I19.2, RP1-181J22.1, RPL21P10, RPL21P126, KLHL28, AC008065.1, NACA3P, RPS3P6, SLIRP, RPL21P33, CTD-3236F5.1, RP11-118F2.2,
RPL21P41, RPS18P12, RP11-496H15.2, RPL7P16, RPL34P31, RP11-289K10.1, RPL3P8, SPESP1, BTF3L4P2, RP11-235D19.2, RP11-420H19.3, EAPP, RP4-612B15.2, RP11-347C18.1, RP1-228H13.1, RP11-572P18.1, AP000281.1, CTD-3035D6.1, RPL35AP33, PFDN5, RP11-624L12.1, RP11-9D8.1, RP4-796I17.5, RP3-423B22.5, TTC1,
PPP2R3C, AC144530.1, RP11-692N5.2, SARNP, RP11-77G22.2, SUB1, LSM8, RPS19P3, RPS15AP11, RPL18AP3, RPL21P75, RPL34P27, RP11-407P2.1, RP11-254G11.1, RP11-112J1.1, RP11-20O24.1, RP11-244J10.1, TRMT10C, ZNF830, RP11-220D10.1, EFCAB10, RP11-305M3.2, RP11-731J8.1, RPL31P1, FAM229B,
RP11-400K9.1, RPL35P9, RPL23AP77, METTL18, LYPLAL1, RPS27P23, RPL21P44, RP11-346C16.4, CISD1, AC006386.1, AC012005.1, THAP5, RPL3P6, RP11-570G20.1, DUSP11, RP11-179H18.5, COA5, RP11-571F15.3, RP11-452N17.1, AC008753.3, RP11-546B8.5, RP11-203F10.6, RPL7P58, RPL34P18, RP11-169K16.8,
LACTB2, RPL36AP40, RP11-120J4.1, RPL17P51, RPL21P119, CTB-47B11.1, RP11-416H1.1, RPL34P34, DNAJC25-GNG10, RP4-612B18.1, OXSM, PSMC1P5, CCDC174, RP11-466F5.3, MRPL21, RP11-30K9.1, RP13-235E23.1, RPL31P3, RPL34P1, RPL21P7, AC006445.7, RPL34, RP11-151F5.2, COMMD10, CTC-232P5.4,
AL161905.1, RP11-134K1.2, MRPL51, MRPL48, TECRP1, RP11-330L19.2, RP11-543P15.1, RPL36P18, RP11-365F18.1, AP000797.1, RPS4XP22, RPL18AP16, RPLP1P11, AC025750.7, RPL31P7, RPL32P26, AC093142.2, COX17, AC017079.4, RP11-216N21.2, RP1-182O16.1, NDUFC2-KCTD14, SUMO4, MRPL18, RP1-249H1.3,
AC092155.1, CTB-1048E9.7, MRPL39, CHCHD1, RP1-102E24.1, EEF1E1, LIPT1, RPS15AP24, RPL3P4, RPL37P6, COX14, RPS14, RP11-85G20.2, RPL7P12, RP11-34P1.2, COX7A2L, RP11-463H24.1, RPL21P43, RPS3AP47, RP11-389O22.4, TMEM69, RPL35P4, RP11-353H3.1, PLGRKT, NDUFA12
